Transcription factor: ERG (ETS transcription factor ERG) (part 2 of 11)
Species: Homo sapiens
Database: UniBind robust binding sites
Method: ChIP-seq peaks with a well-placed motif match, within 1000 bases of a transcription start site; from most of the collection's experiments

Genes with a site, most supported first, continued:
WDFY3-AS2, LAMTOR3, ENSG00000246560, GAR1, GAR1-DT, ELMOD2, NOAZFP, EXOC3, ENSG00000221990, CCT5, ATPSCKMT, SKP2, LMBRD2, OSMR, ENSG00000249740, PRKAA1, ENSG00000288911, ENSG00000251131, C5orf34, AC114956.1, SETD9, AC008937.1, ZFYVE16, ENSG00000289317, XRCC4,
TMEM167A, RASA1, SRP19, COMMD10, ENSG00000271918, C5orf63, ENSG00000279446, RAD50, GDF9, UQCRQ, CDKL3, NR3C1, SLU7, RPL26L1, RPL26L1-AS1, SNORD95, TMEM14B, TMEM14B-DT, ENSG00000272162, FAM8A1, ENSG00000286885, ZKSCAN4, RGL2, ENSG00000289100, MIR3934,
DEF6, KLHDC3, MEA1, MAD2L1BP, MDN1, AFG1L, FIG4, AK9, HDDC2, TRMT11, PEX3, ADAT2, ARID1B, PSMG3-AS1, ZNF12, ARL4A, ENSG00000196295, GARS1, ENSG00000289015, RABGEF1, AC027644.3, ENSG00000225969, SLC25A40, DBF4, ARPC1B,
ZNF3, TSC22D4, IFT22, DNAJB9, THAP5, TMEM168, METTL2B, MKLN1, SLC35B4, SSBP1, WEE2-AS1, SSPOP, PLPBP, UBE2V2, ENSG00000279881, TGS1, TMEM68, ENSG00000245910, SNX16, LINC02235, NUDCD1, ENY2, TAF2, AP005717.2, ATAD2,
ASAP1, RFX3, ENSG00000232104, ENSG00000288963, PLPP6, HAUS6, NOL6, FRG1HP, HNRNPK, ENSG00000227482, ZBTB26, RPL35, DPM2, TRAPPC2, OFD1, SYAP1, SAT1, SAT1-DT, LOC127933115, MED14, ENSG00000234636, DDX3X, TAF1, ATP7A, ENSG00000248503,
CSTF2, AIFM1, AL139234.1, RAP2C, RAP2C-AS1, CCNL2, MRPL20-AS1, SSU72, SSU72-AS1, ACOT7, UBR4, EMC1-AS1, CDC42, AL360012.1, RNU11, SMIM12, THRAP3, ZMYND12, PPCS, ENSG00000289407, TTC4, OMA1, AL035411.3, PRKACB, MTF2,
ABCD3, AC118469.2, SLC35A3, AC118553.1, ENSG00000283761, SLC25A24, ENSG00000280186, DCLRE1B, AP4B1, RNVU1-21, MIR5087, PRPF3, PSMB4, CHTOP, ENSG00000271853, AL162258.2, ADAR, FDPS, ENSG00000290105, USF1, ENSG00000289121, PFDN2, NIT1, NDUFS2, UHMK1,
TIPRL, RGL1, PTGS2, ENSG00000273129, DENND1B, DDX59-AS1, RABIF, PLXNA2, GNPAT, FSAF1, ARID4B, GGPS1, BX323046.2, COX20, AHCTF1, ZNF670-ZNF695, ZNF670, ZNF669, LINC02897, IDI1, CCDC7, ENSG00000286409, PARGP1, TIMM23, ERCC6,
DDX21, ANXA11, MINPP1, ENSG00000286445, HHEX, R3HCC1L, FBXW4, SMNDC1, LINC00867, FAM204A, OSBPL5, ZNF195, IPO7, FANCF, DNAJC24, DCDC1, TTC17, AC087276.2, NR1H3, PSMC3, UBXN1, COX8A, ENSG00000256100, SIPA1, DPP3,
ENSG00000255517, KDM2A, CTTN, ENSG00000246889, MIR3165, ARAP1, TIMM8B, SDHD, ENSG00000255292, CEP164, AP000892.1, VPS11, LOC124902769, HSPA8, AP000926.2, HYLS1, CRACR2A, ENSG00000283138, ARHGDIB, AC087239.1, ENSG00000289928, PKP2, ARID2, AC068987.2, TMDD1,
TNS2, PFDN5, ENSG00000288663, ARHGAP9, OS9, BEST3, C12orf76, WSB2, RAB35, RAB35-AS1, RNF34, SNRNP35, ZNF605, LOC124903064, EEF1AKMT1, CPAP, NUP58, AL590787.1, MIR3613, WDFY2, BIVM, HECTD1, PPP2R3C, PRORP, ENSG00000258790,
FKBP3, FANCM, ARF6, PPP2R5E, ENSG00000261242, PSEN1, ACOT2, ABCD4, FCF1, AREL1, AC007686.3, IRF2BPL, CIPC, ENSG00000259164, TDP1, GOLGA5, MARK3, SNAP23, CCNDBP1, AC068724.1, LOC124903478, SLTM, ENSG00000259238, BNIP2, ICE2,
RORA-AS1, KIF23, KIF23-AS1, ARIH1, ENSG00000261423, LINGO1, ST20-MTHFS, ENSG00000288604, AEN, BLM, CRTC3-AS1, UNC45A, MPG, TIGD7, ZNF174, ZSCAN32, ENSG00000263212, NDUFAB1, TUFM, FBXL19, FBXL19-AS1, CHD9, ARL2BP, ENSG00000261884, ZNF19,
DHX38, TXNL4B, LINC01572, ZFHX3-AS1, ZZEF1, CYB5D2, MED11, AC091153.4, ZNF232-AS1, ZNF232, PIGL, TNFAIP1, IFT20, CCL2, PIGW, MYO19, STARD3, ERBB2, PGAP3, TMEM101, KIF18B, ENSG00000267334, PPP1R9B, LRRC59, TRIM25,
AC015912.3, USP32, SLC39A11, MRPL58, KCTD2, ATP5PD, H3-3B, CCDC40, TMEM105, ANAPC11, ALYREF, LRRC45, CENPX, SS18, MAPRE2, TXNL1, NEDD4L, PTBP1, CIRBP, GNA15-DT, MRPL54, YJU2, ENSG00000280247, DUS3L, XAB2,
PET100, ENSG00000268400, UBL5, CDC37, MIR1181, YIPF2, TIMM29, ZNF653, ENSG00000267477, ENSG00000196826, ZNF564, DNAJB1, RAB8A, REX1BD, GATAD2A, SDHAF1, ZNF850-DT, ZNF790-AS1, ZNF790, ZNF829, ZNF568, CATSPERG, SHKBP1, AXL, ZNF155,
ZNF230, ZNF230-DT, IRF2BP1, PPP5D1P, RPL18, FUT1, GYS1, RUVBL2, PRR12, ZNF528, ZNF528-AS1, AC010327.8, HSPBP1, ZNF524, FIZ1, ZNF671, ZNF586, ZNF587B, ZNF606, ZNF606-AS1, ZNF544, ENSG00000283515, ZNF584, ENSG00000232098, ITGB1BP1,
CPSF3, RRM2, ROCK2, E2F6, BABAM2, RBKS, YIPF4, SRBD1, FBXO11, LOC100506235, PUS10, PEX13, AHSA2P, LOC107985767, ENSG00000289855, LOC105369167, GMCL1, PCBP1-AS1, KDM3A, KRCC1, RPIA, TMEM127, CIAO1, SNRNP200, MITD1,
MRPL30, IL18R1, TSLIG2, ENSG00000272994, GCC2, TMEM185B, NIFK, DARS1, GPD2, UPP2, PHOSPHO2, CFAP210, CIRSR, SCRN3, ENSG00000237298, SGO2, CASP8, RPL37A, RPL37A-DT, UBE2F-SCLY, TRIB3, STK35, ENSG00000226644, ENSG00000286022, AL121899.4,
SMOX, ZNF133, NAA20, HM13-AS1, TM9SF4, EIF2S2, AHCY, TP53RK, ENSG00000271784, ENSG00000289848, RAE1, SYNJ1, PAXBP1-AS1, ETS2, BRWD1, PTTG1IP, ENSG00000289009, TXNRD2, SFI1, DEPDC5, PICK1, RPUSD3, LOC102723663, VGLL4, CMC1,
TGFBR2, ZNF621, MANF, ENSG00000288988, ACY1, RPP14, HTD2, TMEM39A, COX17, ASTE1, NEK11, NPHP3, NPHP3-AS1, NPHP3-ACAD11, PLSCR1, MBNL1, LEKR1, GFM1, DNAJC19, SOX2-OT, PARL, RPSAP31, ENSG00000283765, CCDC50, PCYT1A,
DHX15, SMIM14, SMIM14-DT, GUF1, EXOC1, NFKB1, AF213884.3, TBCK, AIMP1, ETFDH, C4orf46, TMA16, SPCS3, SPCS3-AS1, ENSG00000289149, ENSG00000271538, NIPBL-DT, NIPBL, SREK1, AC025442.1, POC5, ARRDC3-AS1, ARB2A, ARB2A-DT, MCTP1,
DCP2, ATG12, AP3S1, SRFBP1, ENSG00000288892, DIAPH1, ENSG00000228737, ZNF300, SLC36A1, MFAP3, FAM114A2, CLINT1, MAT2B, LINC01366, SFXN1, RNF44, LINC01962, RIOK1, CAGE1, H4C2, ENSG00000287966, AL358933.1, ZSCAN16-AS1, ZKSCAN8, ENSG00000176933,
ZSCAN31, ENSG00000290051, LINC02569, DDX39B, DDX39B-AS1, SNORD84, APOM, BAG6, AGPAT1, ABCC10, EFHC1, PRIM2, COX7A2, DOP1A, MMS22L, MIR2113HG, REV3L, TRAF3IP2-AS1, SGK1, RNA5SP221, RPA3, UMAD1, ENSG00000283549, COXFA4, AC007029.1,
SP4, ENSG00000290069, TAX1BP1, TAX1BP1-AS1, AVL9, HERPUD2, HERPUD2-AS1, SEPTIN7, SEPTIN7-DT, ELMO1, YAE1-DT, YAE1, SEC61G, SEC61G-DT, LINC00174, LINC03011, POM121, POM121C, ENSG00000242073, ZKSCAN5, ZSCAN21, AP4M1, MEPCE, ENSG00000290830, PMPCB,
DOCK4, ZNF277, ZNF800, ZC3HC1, TPK1, ENSG00000188707, DPYSL2, BAG4, LSM1, AP3M2, AC103724.3, IKBKB, IKBKB-DT, SLC20A2, SMIM19, AC064807.3, RB1CC1, ENSG00000288818, CSPP1, COPS5, TRIQK, TMEM67, POLR2K, OXR1, EBAG9,
EBAG9UORF, NSMCE2, WASHC5, TOP1MT, ERMP1, RIGI, DCAF12, LOC730098, AL162231.2, ENSG00000261215, POLR1E, ENSG00000180071, ENSG00000204860, TRPM6, C9orf40, ENSG00000203321, CENPP, ERP44, INVS, DNAJC25, DNAJC25-GNG10, LRRC37A5P, ZFP37, RGS3, CNTRL,
GSN, ENSG00000289285, PPP6C, GAPVD1, ZBTB43, MIR3960, MIR2861, CDK9, GLE1, PPEF1, TAB3, ZNF674-AS1, ZNF674, KDM5C, SMC1A, RIBC1, VCF2, IGBP1, JPX, ENSG00000274430, ENSG00000276784, CUL4B, VMA21, AF274853.1, FUNDC2,
INTS11, CPTP, GNB1, FAAP20, KCNAB2, RSRP1, MTFR1L, AL020996.1, NUDC, STX12, AL020997.2, EYA3, PHACTR4, GMEB1, TXLNA, MANEAL, CCDC30, PPIH, KIF2C, FAF1, TTC39A, YIPF1, PARS2, LRRC40, SRSF11,
FRRS1, AGL, AL359258.2, RSBN1, AL137856.1, WDR3, GDAP2, PHGDH, ZNF697, POLR3C, RNF115, SF3B4, TARS2, KRTCAP2, RUSC1, RUSC1-AS1, DEDD, POU2F1, ENSG00000272205, SELL, METTL13, STX6, ARPC5, TPR, ODR4,
KIF14, ZC3H11A, ZBED6, HHAT, SMYD2, RRP15, PYCR2, ENSG00000255835, COQ8A, SPRTN, EXOC8, TBCE, LOC124904559, HEATR1, ENSG00000227671, DHTKD1, PHYH, MEIG1, CSGALNACT2, CSGALNACT2-DT, NCOA4, TIMM23B-AGAP6, TIMM23B, PARG, HERC4,
HK1, MIR4678, IFIT3, HECTD2, TCTN3, RRP12, AL355490.2, PYROXD2, BLOC1S2, AC010789.2, NPM3, ARMH3, ENSG00000166272, EIF3A, ENSG00000289126, TRIM21, ENSG00000291144, TMEM41B, SPTY2D1, ACP2, NUP160, LPXN, VPS37C, FADS1, FADS2,
TRPT1, NUDT22, SF1, ENSG00000269038, EHD1, MUS81, SART1, AP001885.2, NDUFV1, NDUFV1-DT, PAAF1, COA4, PRCP, DDIAS, CREBZF, EED, ENSG00000288809, CEP295, PANX1, FUT4, YAP1, YAP1-DT, CWF19L2, C11orf65, AP001267.4,
HYOU1, TLCD5, TBCEL, TIRAP, RAD52, NOP2, MANSC1, ZCRB1, SLC38A4-AS1, KANSL2, BCDIN3D, KRT8, CSAD, ZNF740, CD63, DNAJC14, TMEM198B, MARS1, RXYLT1, NUP107, LOC100507250, CNOT2, PRANCR, ZFC3H1, BBS10,
EEA1, NDUFA12, NEDD1, ENSG00000257489, GOLGA2P5, SCYL2, DEPDC4, DRAM1, POLR3B, PWP1, SVOP, ENSG00000279630, ERP29, TMEM116, TRAFD1, RSRC2, KNTC1, SBNO1-AS1, EP400, MIPEP, PCOTH, SLC25A15, RB1, RB1-DT, TRIM13,
TDRD3, NDFIP2, NDFIP2-AS1, TGDS, LIG4, ABHD13, SUPT16H, LOC107984643, AJUBA, ENSG00000258457, ENSG00000259132, DCAF11, PSMA6, TMX1, PSMC6, PRKCH, EXD2, TMED8, SAMD15, ALKBH1, SLIRP, UBR7, GON7, HSP90AA1, CLBA1,
TEDC1, NIPA2, EIF2AK4, INAFM2, ENSG00000251161, NDUFAF1, VPS39, ENSG00000261002, TUBGCP4, ZSCAN29, EIF3J-DT, SECISBP2L, DTWD1, FAM227B, USP8, MAPK6, LEO1, ATOSA, RPS27L, AC007950.2, RNU5B-1, RPLP1, ULK3, SCAMP2, ETFA,
CIB2, AP3B2, ENSG00000291212, FANCI, LUC7L, MRPL28, NUBP2, SPSB3, CCP110, AC133552.5, PHKB, ITFG1, USB1, CFAP263, ATP6V0D1, ATP6V0D1-DT, GFOD2, EDC4, TERF2, CYB5B, APRT, ZNF778-DT, MC1R, GEMIN4, DBIL5P,
INPP5K, RNF167, SLC25A11, TMEM11, TMEM11-DT, PIGS, RPL23A, SNORD42B, FAM222B, FLOT2, AC024267.6, ZNF207, MIR632, CWC25, MIR4727, NMT1, DCAKD, RSAD1, NME2, RAD51C, TEX14, IGBP1C, METTL2A, TACO1, PSMC5,
FTSJ3, TEX2, GNA13, ENSG00000227036, NT5C, ENSG00000279035, CASKIN2, TSEN54, MCRIP1, RAC3, NARF, NARF-AS2, RIOK3, TRAPPC8, KDSR, KDSR-DT, SERPINB8, LOC105372165, RTTN, LOC105372180, AC015819.2, POLRMT, TIMM13, SLC39A3, ENSG00000267001,
ELAVL1, ENSG00000267986, YJU2B, DDA1, NIBAN3, KXD1, LSR, ZNF567, ENSG00000225975, ZNF420, AC010632.1, ZNF383, PAF1, MED29, ZNF223, ZNF234, ENSG00000289428, ZNF227, ENSG00000267188, ZNF229, OPA3, QPCTL, SNRPD2, ENSG00000279407, DMWD,
CALM3, SAE1, ZSCAN5A, ZSCAN5A-AS1, ZNF548, ENSG00000269533, ZNF773, ZNF134, MZF1, RPL23AP79, ADAM17, ENSG00000271855, PDIA6, HS1BP3, LDAH, ZNF513, CCDC121, GPN1, USP34, USP34-DT, C1D, SNRNP27, TIMCC, AC022201.2, NAGK,
AC007881.3, INSIG2, CLASP1, NIFK-AS1, IWS1, UBXN4, TTC21B, PDE11A, ANKAR, MYO1B, MYO1B-AS1, TYW5, MAIP1, CLK1, CFLAR, NBEAL1, SMARCAL1, ENSG00000235042, PNKD, CAB39, NUCLEOLIN, COPS8, COPS8-DT, HDLBP, SEPTIN2,
CSNK2A1, PCED1A, VPS16, PANK2, ENSG00000229539, CRLS1, MCM8-AS1, LINC00652, LCDR, CFAP61, CRNKL1, GGT7, MYH7B, GSS, RPN2, ZMYND8, STAU1, UBE2V1, ADNP-AS1, ADRM1, LINC00659, URB1, ENSG00000256073, GART, ENSG00000255568,
RANBP1, TRMT2A, MCM5, PMM1, CPNE9, OGG1, SEC13, ANKRD28, ZNF501, IP6K2, DALRD3, NPRL2, CYB561D2, ENSG00000272104, PARP3, RRP9, IL17RD, SLC25A26, CIP2A, DZIP3, RMP64, NEPRO-AS1, USF3, ATP6V1A, NAA50,
AC108693.2, HSPBAP1, OSBPL11, UBA5, ACAD11, STAG1, STAG1-DT, RNF7, ENSG00000285558, TM4SF1, TM4SF1-AS1, MBNL1-AS1, SSR3, ENSG00000240875, PIK3CA, PIK3CA-DT, CCDC39-AS1, CCDC39, POLR2H, LPP-AS2, XXYLT1, NCAPG, DCAF16, RFC1, LNX1,
BMP2K, BMP2K-DT, STPG2, RPL34, RPL34-DT, ENSG00000145391, TMEM154, DCTD, LRP2BP, ANKRD37, C5orf22, DROSHA, TMEM267, AC114956.3, ARL15, ENSG00000288957, KIF2A, SLC30A5, TMEM161B, TMEM161B-DT, TMED7, TMED7-TICAM2, HSPA4, AC113410.4, STING1,
RNF14, TTC1, LMAN2, ENSG00000250222, PRP4K, AL138831.1, SLC35B3, ENSG00000285219, E2F3, ENSG00000291338, H2BC12, ZSCAN16, ENSG00000226314, ENSG00000289467, PPP1R11, VPS52, RPS18, KIFC1, SMIM29, SMIM29-AS1, NUDT3, OARD1, UBR2, CNPY3, ENSG00000287825,
RRP36, ZNF318, ENSG00000287055, HSP90AB1, CENPQ, MMUT, TRAM2, TRAM2-AS1, GCLC, DST, BEND6, ZNF451, SMAP1, PHIP, AL356776.2, TSTD3P, CD164, AL359711.2, TRAF3IP2, ABRACL, SF3B5, STXBP5-AS1, KATNA1, LATS1, ZBTB2,
IGF2R, FAM120B, TBP, LFNG, CCDC126, FKBP9, VPS41, RALA, AC004837.4, POLM, RHBDD2, LINC03009, PHTF2, TMEM60, ARPC1A, ENSG00000284292, LOC105375421, ZCWPW1, GNB2, POP7, SLC12A9, SLC12A9-AS1, MUC12-AS1, CEP41, LINC-PINT,
ENSG00000273297, ZYX, FAM131B-AS2, ACTR3C, LRRC61, DNAJB6, BIN3, RHOBTB2, TNFRSF10B-AS1, TNFRSF10B, RNU6ATAC32P, GDAP1, AC103952.1, RRM2B, ENSG00000246263, C8orf76, PHF20L1, TSNARE1, HGH1, C8orf82, ZNF252P-AS1, ZNF252P, SMARCA2, KDM4C, RUSC2,
ENSG00000288586, TRMT10B, SMC5, ENSG00000268364, NMRK1, IDNK, NOL8, PTPDC1, AL161729.2, INIP, FKBP15, SLC31A1, ENSG00000237073, TRAF1, TTC16, PTRH1, DYNC2I2, ZER1, ENSG00000288956, MRPS2, PIERCE1, SEC16A, C9orf163, MBTPS2, OTUD5,
ENSG00000288908, PRAF2, WDR45, ENSG00000288053, APEX2, RPS4X, UTP14A, SLC25A14, MMGT1, SLC9A6, CEP104, DFFB, CTNNBIP1, RNU1-2, SH2D5, AL663074.1, ECE1, ENSG00000285752, AL031432.3, ZNF593, C1orf232, GPN2, RCC1, TRNAU1AP, PHC2,
ENSG00000233246, EVA1B, PPIE, SMAP2, MED8, SZT2, EFCAB14, CDKN2C, CC2D1B, AL513218.2, ECHDC2, TMEM59, TCEANC2, MIR4781, ATG4C, LEPR, LEPROT, GTF2B, TMED5, CCDC18, PSMA5, LIX1L-AS1, RBM8A, ENSG00000280778, ENSG00000289565,
CHD1L, LOC107985203, S100A9, DAP3, YY1AP1, KHDC4, ENSG00000289141, DUSP12, POGK, PRRC2C, AXDND1, EDEM3, PPP2R5A, NVL, RAB4A, RAB4A-AS1, ZNF496, ZNF496-DT, ENSG00000289728, GTPBP4, AL359878.1, KIN, ATP5F1C, PTER, HACD1,
RAB18, ADO, TACR2, SAR1A, POFUT4, ENSG00000279689, GHITM, CCSER2, KIF11, PIK3AP1, ABRAXAS2, RRM1, AMPD3, LDHA, PEX16, MADD, SSRP1, MED19, TMX2, TMX2-CTNND1, LINC02733, MARK2, AP003068.3, ZNHIT2, EFEMP2,
NADSYN1, ENSG00000255507, LRRC32, ALG8, KCTD21-AS1, TMEM126A, HIKESHI, CCDC82, TMEM123, TMEM123-DT, ALKBH8, CUL5, AP003307.1, CFAP68, FDXACB1, ENSG00000258529, RBM7, C11orf71, ENSG00000255663, HMBS, ZNF202, ENSG00000290080, CHEK1, ENSG00000288907, NINJ2-AS1,
AC005293.1, CD9, LTBR, VAMP1, C1RL, C1RL-AS1, NECAP1, ENSG00000279865, ITPR2, IPO8, AC012673.1, YAF2, PLEKHA8P1, ANO6, ENSG00000289046, AMIGO2, CACNB3, MCRS1, RACGAP1, SMARCD1, DAZAP2, KRT18, SMARCC2, AC073896.4, RNF41,
STAT2, ENSG00000257953, CTDSP2, MIRLET7IHG, AC048341.2, ENSG00000243024, KITLG, LOC105369885, IKBIP, TCHP, DYNLL1, SRSF9, ENSG00000279001, SBNO1, MIR8072, BRI3BP, SLC15A4, CHFR, ENSG00000236617, ZNF84, ZNF84-DT, ZNF140, IL17D, AL161772.1, PAN3,
SUPT20H, PROSER1, NHLRC3, CCDC122, LACC1, DIAPH3, ENSG00000289878, TPP2, LRP10, NGDN, THTPA, ENSG00000151327, LOC112268136, RTRAF, DAAM1, DCAF5, PTGR2, ENSG00000258653, COQ6, FAM161B, NEK9, AL049780.2, ENSG00000259687, IFT43, BEGAIN,
RCOR1, SRP14, SRP14-DT, DNAJC17, ZFYVE19, ZNF106, TMEM62, SLC28A2-AS1, AC051619.11, ENSG00000287500, NEDD4, USP3, MAP2K1, IDH3A, SKIC8, AC090607.5, MTHFS, AC015871.7, EFL1, RAMAC, ISG20, POLG, POLG-DT, GDPGP1, CIB1,
ENSG00000284626, SELENOS, AC009041.1, IFT140, ZG16B, DNAAF8, ANKS3, ITPRIPL2, ENSG00000261427, LYRM1, DCUN1D3, ABCA15P, EEF2K, ATXN2L, MAZ, FBRS, ZNF629, CIAPIN1, COQ9, ZNF319, NOL3, RIPOR1, CENPT, PSMB10, AC020978.4,
NFAT5, MIR1538, NQO1, NQO1-DT, EXOSC6, ZNF778, RPL13, ENSG00000200084, AC144836.1, DERL2, MIS12, GPS2, TMEM102, ZBTB4, ENSG00000181222, ENSG00000288929, ENSG00000288748, NCOR1, NEK8, AC024267.3, SSH2, RPL23, SNORA21, SMARCE1, AC073508.3,
TMUB2, ASB16-AS1, GPATCH8, ENSG00000267278, CDC27, UBE2Z, ENSG00000248278, MBTD1, UTP18, SMG8, STRADA, SMARCD2, C17orf58, MIF4GD, MIF4GD-DT, RECQL5, SAP30BP, TEPSIN, NDUFAF8, RAB12, AC009831.1, ZNF396, PIK3C3, MBD2, NARS1,
MIDN, AP3D1, HSD11B1L, MICOS13, CLPP, AC011491.3, ENSG00000289255, ZNF317, ENSG00000267174, ELOF1, ZNF441, DHPS, ENSG00000285589, JUNB, GTPBP3, ZNF43, CEP89, FAAP24, TMEM147, TMEM147-AS1, COX6B1, ZNF461, ZNF570, ZNF569, TSLIG3C,
ITPKC, SNRPA, AC243960.3, ENSG00000289298, PAFAH1B3, PRR19, ZNF575, ZNF224, ZNF225-AS1, ZNF225, ZNF235, ZNF180, TOMM40, ENSG00000267282, EML2-AS1, SLC1A5, GRWD1, PPP1R15A, PPFIA3, ZNF766, ZNF347, LENG8, LENG8-AS1, NAT14, ZFP28,
ZFP28-DT, ZNF274, RPS5, MIR4754, ZNF324, ZNF446, AC012313.7, EIPR1, LINC01376, MIR4757, LAPTM4A, ENSG00000223734, OST4, ZNF512, ENSG00000259080, MEMO1, SPAST, CDC42EP3, PNO1, DNAAF10, AUP1, HTRA2, GCFC2, AC005034.6, ST3GAL5,
COX5B, TXNDC9, SLC67A2, TMEM182, LIMS1-AS1, ENSG00000287165, WASH2P, FAM168B, PDK1, ENSG00000225205, IFT70A, ITGAV, CCDC150, ENSG00000282836, NOP58, ENSG00000223725, NRSN2-AS1, SLC52A3, AL133396.2, SNX5, MGME1, MROH8, AL109614.1, ARFGEF2, SON,
SETD4, ENSG00000236677, IL17RA, COMT, CCDC117, NIPSNAP1, ASCC2, SF3A1, CCDC157, RNF185, MIR3928, EIF4ENIF1, AL096701.4, TBC1D22A, TRCR1, DENND6B, LOC124906209, RAD18, CNOT10, UBP1, HIGD1A, ENSG00000280571, SACM1L, ENSG00000230530, SETD2,
ENSG00000227398, SLC26A6, SLC25A20, QARS1, MIR5193, RBM6, POC1A, TKT, SELENOK, ENSG00000289063, ATXN7, ARL6IP5, CEP97, PHLDB2, GTPBP8, AC074044.1, SPICE1, ENSG00000285943, CCDC14, RAB7A, ATP2C1, DBR1, RASA2, MFSD1, AC080013.5,
IQCJ-SCHIP1, SMC4, ENSG00000279673, NCEH1, AC108667.2, PSMD2, IGF2BP2, LOC124909475, ENSG00000224614, AC128709.1, WDR1, OCIAD1, HNRNPDL, PPM1K, PPM1K-DT, ADH5, LOC100507053, AP1AR, ENSG00000260526, METTL14-DT, METTL14, MAD2L1, ENSG00000250938, MGST2, SCOC,
PRMT9, TMEM131L, DDX60, FBXO8, CEP44, IRF2, FRG1, FRG1-DT, MYO10, TARS1, ENSG00000249572, RICTOR, ENSG00000289196, AC008875.3, ZSWIM6, ENSG00000288936, ENSG00000288643, DIMT1, MAST4, ENSG00000229666, SCAMP1, GPR150, APC, CSNK1G3, ENSG00000288766,
GRAMD2B, FBXW11, ENSG00000288799, CREBRF, CANX, TRIM52, ENSG00000248275, NOL7, ENSG00000261071, RNF144B, CDKAL1, H1-4, H4C8, ENSG00000289447, HCG20, DAXX, ZBTB9, ENSG00000274259, ANKS1A, CCND3, PEX39, EEF1A1, CDC50A, TMEM30A-DT, TTK,
CYB5R4, CCNC, OSTM1, AMD1, GTF3C6, RWDD1, ENSG00000289304, ADGRG6, HIVEP2, LOC645967, RSPH3, TAGAP-AS1, EIF2AK1, SNX10, MPLKIP, SUGCT, CCM2, ZNF736, ZNF680, ZNF138, BCL7B, GTF2I, GSAP, ENSG00000273341, CLDN12,
ENSG00000273299, TRAPPC14, LSM8, SND1, ENSG00000240790, RBM28, RNU7-27P, MKLN1-AS, NDUFB2, NDUFB2-AS1, LMBR1, ERI1, GOLGA7, TCEA1, NSMAF, CHMP4C, INTS8, MED30, PVT1, ZFP41, ENSG00000264668, GLI4, PPP1R16A, ZNF251, ZNF517,
UHRF2, NUDT2, KIF24, AL133410.2, ABHD17B, C9orf85, UBQLN1, UBQLN1-AS1, ENSG00000289123, ANKRD19P, LOC101929748, ENSG00000288271, AL359710.1, STX17, ENSG00000255145, PGAP4, ELP1, ABITRAM, KIAA1958, ENSG00000230185, WHRN, C5, MAPKAP1, ENG, TRUB2,
COQ4, C9orf78, USP20, TSC1, GFI1B, MIR548AW, GTF3C5, LOC105376306, SURF4, STKLD1, OLFM1, UBAC1, TOR4A, RNU6-722P, OGT, HCFC1, RPL10, AC245140.2, NOC2L, SDF4, B3GALT6, ACAP3, PUSL1, WRAP73, C1orf174,
LINC01134, ZBTB48, H6PD, PIK3CD-AS2, FBLIM1, CROCCP2, SNHG3, AK2, SFPQ, CLSPN, HYI, HYI-AS1, IPO13, ENSG00000288573, AKR1A1, TMEM69, STIL, NRDC, ZRANB2, ZRANB2-DT, CRYZ, TYW3, BCL10, ENSG00000223653, LRRC8B,
EEIG2, PRPF38B, ENSG00000290126, GSTM4, TAFA3, ATP1A1-AS1, C1orf54, S100A2, DPM3, ARHGEF2, TSTD1, ENSG00000270149, MPC2, DCAF6, C1orf220, TIMM17A, ENSG00000228288, AC098934.4, KLHL12, TRIM11, AL139288.1, ENSG00000224407, COG2, B3GALNT2, LGALS8,
LGALS8-AS1, HNRNPU, BX323046.1, FAM107B, MIR4683, ZNF33B, LOC105378268, ZNF487, ZNF485, CAP1P2, CH25H, IDE, ARHGAP19, ARHGAP19-SLIT1, GOT1, GOT1-DT, COX15, CUTC, ENSG00000285932, MRPL43, TWNK, KAZALD1, LDB1, SFR1, INPP5F,
ATE1, ENSG00000226864, C10orf88, SIGIRR, SERGEF, SLC35C1, FAM111A, MRPL16, SNORA57, CSKMT, ENSG00000255432, C11orf98, LBHD1, UQCC3, BSCL2, ARL2, ARL2-SNX15, ENSG00000278952, FAM168A, NEU3, ENSG00000255326, UVRAG, TSKU, TSKU-AS1, RSF1,
AAMDC, JRKL, VWA5A, ESAM-AS1, ITFG2-AS1, ITFG2, ENSG00000258325, TAPBPL, CD27-AS1, MLF2, USP5, ENSG00000255790, RNU7-60P, TM7SF3, DDX11, DDX11-AS1, ENSG00000257718, ENSG00000273015, COX14, AC074032.1, ATF1, EIF4B, NABP2, NACA, TSPAN31,
TSFM, MON2, KICS2, TBK1, AC135279.4, RASSF3-AS1, RASSF3, MDM2, THAP2, OSBPL8, ENSG00000257526, E2F7, BTG1, ENSG00000245904, CEP83, CEP83-DT, LTA4H, PRDM4, GCN1, COX6A1, ENSG00000111780, SCARB1, IFT88, LOC105370103, LATS2,
TNFRSF19, MTIF3, ENSG00000289827, HSPH1, BRCA2, ZAR1L, RFC3, SUGT1P3, DGKH, DHRS12, ENSG00000231856, TBC1D4, COMMD6, STK24, ENSG00000224418, PCCA, ENSG00000274605, GGACT, ARGLU1, ENSG00000272274, PNP, HNRNPC, ENSG00000259003, ENSG00000259054, AP1G2,
PCK2, RNF31, PSME2, ENSG00000259529, CHMP4A, ENSG00000254692, G2E3, RPL36AL, MGAT2, SOCS4, WDHD1, JKAMP, L3HYPDH, WDR89, LOC105370532, ESR2, AL161756.1, PLEKHH1, PIGH, MED6, ZFYVE1, ACYP1, ADCK1, TRIP11, ZNF839,
CINP, TECPR2, AVEN, SPRED1, CCDC32, RPAP1, MGA, MAPDA, LCMT2, EIF3J, AC051619.7, SHC4, CSNK1G1, CLK3, AC100835.1, AC104758.2, TLNRD1, SAXO2, ZNF774, TTC23, LINC00921, ENSG00000290183, ENSG00000140650, TMEM186, ENSG00000283421,
KATNIP, GTF3C1, AC145285.3, CDIPT, CDIPTOSP, AC120114.2, ZNF785, AC093249.2, RNF40, CFAP119, SETD1A, AC135048.3, KAT8, AC135050.5, N4BP1, ENSG00000289119, AC018553.2, GINS3, AC009118.2, PDF, WWP2, NUDT7, MAP1LC3B, ENSG00000260498, ZC3H18,
ENSG00000289151, DRC4, PITPNA-AS1, HIC1, DLG4, MPDU1, MPDU1-AS1, NAA38, ZNF18, ENSG00000289910, TVP23B, SPECC1, EFCAB5, PSMD11, AATF, SYNRG, AC243585.2, MIEN1, RARA, P3H4, RAB5C, ENSG00000267261, ENSG00000267658, G6PC3, CDK5RAP3,
FAM117A, KAT7, ANKRD40, PCTP, DCAF7, ENSG00000288894, CCDC47, DDX42, AC097641.2, GRB2, ENSG00000265342, TNRC6C, ASPSCR1, MPPE1, AP001269.4, ROCK1, ESCO1, AC011815.2, MBD1, ATP8B1-AS1, ARHGEF18, ENSG00000267852, ZNF414, ZNF699, ENSG00000283108,
ZNF833P, ZNF823, ZNF763, ZNF20, ZNF44, ZNF799, ENSG00000268744, STX10, AC008764.5, BABAM1, ENSG00000269307, GDF15, ZNF101, ZNF682, ENSG00000269107, ENSG00000283201, AC092329.4, ZNF254, UQCRFS1, UQCRFS1-DT, ZNF302, SCGB2B2, ENSG00000279329, ZNF599, ENSG00000288731,
ENSG00000289246, ZNF585A, LINC01535, ZFP30, ZNF573, ENSG00000267422, RINL, SIRT2, NFKBIB, MIR4530, PLD3, ACTMAP, RAB4B, ENSG00000171570, DMAC2, ZNF222, ENSG00000267022, ENSG00000267144, GEMIN7, PPP1R13L, ZNF114, ENSG00000268186, C19orf73, BCL2L12, IRF3,
ZNF480, AC010320.3, ZNF880, ZNF808, ZNF83, PRPF31, TFPT, UBE2S, ZNF582, ZNF582-DT, ZNF264, ZNF416, ENSG00000268750, ZNF132, ENSG00000269473, ZNF324B, AC012313.9, ATAD2B, UBXN2A, ITSN2, MPV17, EHD3, TTC7A, MCFD2, PPP4R3B-DT,
PPP4R3B, LINC01829, ETAA1, SPR, PCGF1, RNF181, ENSG00000288858, EIF2AK3-DT, ZNF514, ZNF2, ENSG00000289685, LINC03052, ENSG00000291126, CNOT11, MAP4K4, SH3RF3, ENSG00000259863, TMEM87B, MCM6, PSMD14-DT, PSMD14, GALNT3, AC009495.3, FASTKD1, ENSG00000289296,
HNRNPA3, AC079305.3, MIR4444-1, NUP35, GULP1, WDR75, ENSG00000288866, COQ10B, MARS2, CARF, WDR12, RAPH1, PLEKHM3, AAMP, CTDSP1, USP37, CNOT9, HJURP, RAB17, RAB17-DT, AC093585.1, PPP1R7, PASK, NRSN2, GPCPD1,
SLX4IP, TASP1, NXT1, ENSG00000234832, NANP, ZNF337-AS1, MCTS2, AL035420.3, TGIF2, DLGAP4-AS1, CTNNBL1, RALGAPB, NCOA3, ATP5F1E, ENSG00000289837, PRELID3B, PTK6, ENSG00000290226, C21orf91, CCT8, IFNAR1, ENSG00000289238, CLDN14-AS1, ENSG00000289221, SH3BGR,
PDXK, ATP6V1E1, AP1B1, ENSG00000290778, MYH9, MAFF, TNRC6B, MRTFA, RANGAP1, TSPO, ENSG00000226954, BHLHE40, ATG7, SH3BP5, SGO1, ENSG00000231304, GOLGA4, OXSR1, SMARCC1, GLT8D1, SPCS1, TASOR, PTPRG, FOXP1, TRMT10C,
CD47, POGLUT1, GSK3B, POLQ, ENSG00000288769, EEFSEC, CHST2, GMPS, IFT80, TERC, Telomerase-vert, LINC02026, ATP13A3, TNK2, DYNLT2B, TM4SF19-AS1, ENSG00000272741, DRC9, NOP14, GRK4, SLC2A9-AS1, ENSG00000289865, LAP3, ANAPC4, RELL1,
LIAS, RPL9, GNPDA2, MOB1B, MOB1B-AS1, NAAA, ENOPH1, AFF1, PKD2, DNAJB14, TIFA, PLK4, SCLT1, C4orf33, IL15, LRBA, PLRG1, GALNT7-DT, IRF2-DT, AC099343.4, SNX25, DAP, DAP-DT, OTULIN, OTULIN-DT,
RAI14, AC025754.1, DAB2, ENSG00000289699, CCNB1, AC010273.2, ANKRA2, UTP15, SCAMP1-AS1, CAST, RGMB, CEP120, ENSG00000280987, CYSTM1, YIPF5, KCTD16, TNIP1, G3BP1, LOC100652758, HAVCR2, MED7, WWC1, PRELID1, RGS14, GRK6,
MAML1, LINC01600, LINC02521, LINC01012, H2BC13, H2AC13, ENSG00000217862, H2BC17, H2AC17, BAK1, ENSG00000229559, GTPBP2, AARS2, PNISR, ENSG00000228506, MTRES1, Z95118.2, ENSG00000228624, MTFR2, IFNGR1, LRP11-AS1, PLEKHG1, MTHFD1L, FBXO5, AL080276.2,
TMEM181, TCP1, PACRG, PRKN, ZFAND2A, ZFAND2A-DT, DPY19L1, EPDR1, ENSG00000289108, RABGEF1P1, AC003988.1, SEM1, CCZ1P1, ENSG00000284707, TRIM56, PNPLA8, TES, ENSG00000279086, TRIM24, PDIA4, ABCB8, XRCC2, LOC105375594, NOM1, MCPH1,
MCPH1-DT, MSRA, ENSG00000260093, AC034111.2, FHIP2B, ELP3, EXTL3, ASH2L, PLPP5, KAT6A, MCM4, PRKDC, LYPLA1, ENSG00000251396, RAB2A, TERF1, OSGIN2, PTDSS1, PABPC1, ENSG00000253633, DERL1, ENSG00000253438, EFR3A, DNAAF11, DENND3-AS1,
ENSG00000181135, SLC52A2, FBXL6, ZNF34, ZNF16, C8orf33, JAK2, KLHL9, MTAP, ENSG00000264545, CDKN2A, TUSC1, DCTN3, ZFAND5, ENSG00000288865, KIF27, AL133477.2, RNF20, TXN, CDK5RAP2, RABEPK, ZNF79, GOLGA2, SWI5, TBC1D13,
NTMT1, GTF3C4, DDX31, DNLZ, SNAPC4, NALT1, MIR4674, DPH7, ARSD, RPGR, ZNF81, GNL3L, MAGED2, SPIN3, KIF4A, PDZD11, NONO, RNF113A, NDUFA1, BCAP31, IKBKG, ATAD3B, RNF207, ENSG00000226944, NOL9,
TAS1R1, GPR157, UBIAD1, RNU1-1, AL137802.2, SDHB, STPG1, NIPAL3, PAFAH2, SH3BGRL3, ARID1A, ENSG00000290006, SNHG12, C1orf216, TRAPPC3, SCMH1, AC093151.8, MMACHC, CCDC163, KLHL27, TXNDC12, ZFYVE9, GNG12-AS1, ENSG00000271576, SPATA1,
GNG5, CLCA4-AS1, SH3GLB1, AL596214.1, DIPK1A, BCAR3, RWDD3, RWDD3-DT, SARS1, RBM15, RBM15-AS1, PHTF1, BCAS2, PTGFRN, RNVU1-19, AC253572.2, TXNIP, MINDY1, PRUNE1, THEM4, S100A10, ENSG00000279430, UFC1, VAMP4, PIGC,
RNASEL, LINC01686, DHX9, ENSG00000287808, IVNS1ABP, ENSG00000273004, ZNF281, GOLT1A, RAB3GAP2, TAF1A, TAF1A-AS1, ITPKB, EGLN1, ENSG00000258082, MTR, DESI2, ENSG00000227953, ZNF692, AL513303.1, PFKFB3, RPP38, RPP38-DT, SKIDA1, AL358780.1, COMMD3,
COMMD3-BMI1, OTUD1, AL512603.2, ENKUR, ABI1, LOC124906892, KIF5B, AL392046.1, FZD8, RTKN2, REEP3, FAM241B, NUDT13, WAPL, WAPL-DT, PTEN, FAS, TNKS2, TNKS2-DT, CEP55, ENTPD7, AL133353.1, ENSG00000231188, SCD, TAF5,
PTPRE, RNH1, DEAF1, TMEM80, CD81, ENSG00000289518, C11orf58, ZDHHC13, HIPK3, RAG1, TRAF6, ENSG00000280331, LINC02716, DGKZ, MTCH2, AGBL2, ZFP91, ENSG00000255073, ENSG00000255139, HNRNPUL2, HNRNPUL2-BSCL2, STX5, STX5-DT, FERMT3, PPP1R14B
